Organism: Homo sapiens
Source: Harmonizome dataset GeneSigDB Published Gene Signatures
Set type: PubMedID
Association: gene-PubMedID associations by PubMedID of publication reporting gene signature
Measurement: association by data aggregation

Genes (21):
HSPE1, GMFB, GALK1, GNAS, GTPBP4, TIMP2, SLC9A3, KIFAP3, AARS1, MAD2L1, CD3D, HPN, BRCA2, ZNF217, NRG1, TAL1, HSPH1, DHRS4, GREM1, YWHAQ, LTBR

Set: 17428335-tableS5d
Study: PMID:17428335
Link: http://genesigdb.org/genesigdb/signaturedetail.jsp?signatureId=17428335-tableS5d
